Disease: pontocerebellar hypoplasia type 13
Species: Homo sapiens
Database: Alliance of Genome Resources disease annotations
Description: A pontocerebellar hypoplasia characterized by global developmental delay, impaired intellectual development with absent speech, microcephaly, and progressive atrophy of the cerebellar vermis and brainstem that has material basis in homozygous or compound heterozygous mutation in the VPS51 gene on chromosome 11q13.1.
Identifier: DOID:0112332
Synonyms: PCH13; VPS51-related condition
Parent terms: is a autosomal recessive disease; is a pontocerebellar hypoplasia
Evidence codes: IAGP association of genotype and phenotype

Associated genes (1):
- VPS51 (VPS51 subunit of GARP complex): implicated, IAGP
